Organism: Caenorhabditis elegans
Source: WormEnrichr library GO Cellular Component 2018
Set type: genes annotated to a Gene Ontology cellular component

Genes (64):
air-1, air-2, ani-1, apr-1, ben-1, bmk-1, C06C3.3, dnc-2, dyf-1, dyn-1, dyrb-1, ebp-1, ebp-2, ebp-3, H03A11.2, ify-1, klp-11, klp-12, klp-13, klp-15, klp-16, klp-17, klp-18, klp-19, klp-20,
klp-3, klp-4, klp-6, klp-7, lis-1, mec-12, mec-17, mec-7, noca-1, osm-3, ptrn-1, rec-8, rmd-1, rpi-1, spd-1, spdl-1, T08G11.3, tba-1, tba-2, tba-4, tba-5, tba-6, tba-7, tba-8, tba-9,
tbb-1, tbb-2, tbb-4, tbb-6, tbg-1, tppp-1, tpxl-1, unc-104, unc-116, vab-8, W07G1.1, Y19D2B.1, zen-4, zyg-8

Gene list: microtubule (GO:0005874)
